Organism: Homo sapiens
Source: Harmonizome dataset HMDB Metabolites of Enzymes
Set type: metabolite
Association: protein-metabolite associations by manual literature curation
Measurement: association by literature curation

Genes (34):
APOA1, APOA4, APOA5, APOB, APOC3, APOE, CD36, CEL, CES1, CETP, CPT1A, CPT1B, CPT2, DGAT1, DGAT2, LIPA, LIPC, LIPE, LIPF, LIPG, LPL, MGLL, MOGAT1, MOGAT2, MOGAT3,
MTTP, P4HB, PLB1, PNLIP, PNLIPRP1, PNLIPRP2, PNPLA3, PNPLA4, SLC27A1

Set: TG(16:1(9Z)/18:4(6Z,9Z,12Z,15Z)/20:5(5Z,8Z,11Z,14Z,17Z))
Link: http://www.hmdb.ca/metabolites/HMDB48959
